Organism: Homo sapiens
Source: Rat Genome Database disease ontology annotations
Evidence codes: IAGP association of genotype and phenotype

Genes annotated directly (1):
- FZD2 (frizzled class receptor 2): IAGP from ClinVar; IAGP from OMIM; IAGP from ClinVar PMID:19900272; 3 more

Disease: omodysplasia 2
An omodysplasia that is characterized by shortened humeri, dislocated radial heads, shortened first metacarpals, craniofacial dysmorphism, and variable genitourinary anomalies and that has material basis in heterozygous mutation in the FZD2 gene on chromosome 17q21.
Identifier: DOID:0080845
Synonyms: FZD2-RELATED CONDITION; OMOD2; omodysplasia, autosomal dominant
Parent terms: is a autosomal dominant disease; is a omodysplasia; is a Facies
